Organism: Candida albicans SC5314
Source: Gene Ontology annotations
Aspect: biological process
Evidence codes: IBA biological aspect of ancestor

Genes annotated directly (1):
- BPH1 (Bph1p): involved in, IBA

GO term: tumor necrosis factor-mediated signaling pathway
The series of molecular signals initiated by tumor necrosis factor binding to its receptor on the surface of a cell, and ending with the regulation of a downstream cellular process, e.g. transcription.
Identifier: GO:0033209
Synonyms: tumor necrosis factor-mediated signalling pathway
Parent terms: is a cytokine-mediated signaling pathway; part of cellular response to tumor necrosis factor
